Organism: Mus musculus
Source: Enrichr library KOMP2 Mouse Phenotypes 2022
Set type: genes associated with a phenotype
Resource: https://www.mousephenotype.org/

Genes (49):
Abi2, Arl8b, Asxl2, Atl3, Atp6v0d1, Baz1a, Baz2a, Cacna1f, Cdh11, Cfap299, Chchd7, Col9a3, Ctsk, Cyrib, Ddx6, Dnaaf9, Egr1, Epha5, Fam170a, Fam20a, Fblim1, Fubp1, Ggnbp2, Gnpda1, Gtf2b,
Hmx2, Hook1, Hsd17b4, L2hgdh, L3mbtl4, Lbr, Lhfpl1, Mfap4, Nhs, Pah, Phf20l1, Phyh, Pnn, Prdm5, Rnf216, Rsf1, S100a14, Sacs, Setd2, Shld1, Syce2, Tenm4, Usp53, Vps13b

Gene list: Dysplasia (MPATH:589)
